Organism: Saccharomyces cerevisiae S288C
Source: Alliance of Genome Resources disease annotations
Further genes annotated only to more specific terms: 689
Evidence codes: IEA electronic annotation

Associated genes (34):
- CTT1 (catalase T): implicated via orthology, IEA based on Cat (Rno)
- YVC1 (Yvc1p): implicated via orthology, IEA based on Trpv1 (Rno)
- PLB1 (lysophospholipase): implicated via orthology, IEA based on Pla2g4a (Rno)
- YNR064C (epoxide hydrolase): implicated via orthology, IEA based on Ephx2 (Rno)
- SIN3 (transcriptional regulator SIN3): marker via orthology, IEA based on Sin3a (Rno)
- ABF2 (DNA-binding protein ABF2): marker via orthology, IEA based on Hmgb1 (Rno)
- TOR2 (phosphatidylinositol kinase-related protein kinase TOR2): implicated via orthology, IEA based on Mtor (Rno)
- PLB3 (lysophospholipase): implicated via orthology, IEA based on Pla2g4a (Rno)
- UGA1 (4-aminobutyrate transaminase): implicated via orthology, IEA based on Abat (Rno)
- ARA1 (D-arabinose 1-dehydrogenase (NAD(P)(+)) ARA1): implicated via orthology, IEA based on Akr1b1 (Rno)
- RPC17 (DNA-directed RNA polymerase III subunit RPC17): marker via orthology, IEA based on Crcp (Rno)
- PDE2 (3',5'-cyclic-nucleotide phosphodiesterase PDE2): marker via orthology, IEA based on Pde4d (Rno)
- CTA1 (catalase A): implicated via orthology, IEA based on Cat (Rno)
- FZO1 (mitofusin): marker via orthology, IEA based on Mfn2 (Rno)
- NPP1 (nucleotide diphosphatase/phosphodiesterase NPP1): implicated via orthology, IEA based on Enpp2 (Rno)
- SST2 (GTPase-activating protein SST2): implicated via orthology, IEA based on Rgs4 (Rno)
- YPR1 (trifunctional aldehyde reductase/carbonyl reductase (NADPH)/glucose 1-dehydrogenase (NADP(+)) YPR1): implicated via orthology, IEA based on Akr1b1 (Rno)
- SPO1 (putative carboxylic ester hydrolase): implicated via orthology, IEA based on Pla2g4a (Rno)
- ATG8 (ubiquitin-like protein ATG8): marker via orthology, IEA based on Map1lc3a (Rno)
- BNA4 (kynurenine 3-monooxygenase): implicated via orthology, IEA based on Kmo (Rno)
- COF1 (cofilin): marker via orthology, IEA based on Cfl1 (Rno)
- AQY1 (Aqy1p): marker via orthology, IEA based on Aqp4 (Rno)
- SIF2 (Sif2p): implicated via orthology, IEA based on ebi (Dme)
- GCY1 (glycerol 2-dehydrogenase (NADP(+)) GCY1): implicated via orthology, IEA based on Akr1b1 (Rno)
- NPP2 (nucleotide diphosphatase/phosphodiesterase NPP2): implicated via orthology, IEA based on Enpp2 (Rno)
- PKC1 (protein kinase C): marker via orthology, IEA based on PRKCG (Hsa) | implicated via orthology, IEA based on Prkcb (Rno)
- TOR1 (phosphatidylinositol kinase-related protein kinase TOR1): implicated via orthology, IEA based on Mtor (Rno)
- PPH21 (phosphoprotein phosphatase 2A catalytic subunit PPH21): implicated via orthology, IEA based on Ppp2ca (Rno)
- TEL1 (DNA-binding protein kinase TEL1): marker via orthology, IEA based on ATM (Hsa)
- ADO1 (adenosine kinase): implicated via orthology, IEA based on Adk (Rno)
- PLB2 (lysophospholipase): implicated via orthology, IEA based on Pla2g4a (Rno)
- SBA1 (Hsp90 cochaperone SBA1): implicated via orthology, IEA based on Ptges3 (Rno)
- PPH22 (phosphoprotein phosphatase 2A catalytic subunit PPH22): implicated via orthology, IEA based on Ppp2ca (Rno)
- VPS30 (beclin 1): marker via orthology, IEA based on Becn1 (Rno)

Disease: sensory system disease
A nervous system disease which is located in a part of the nervous system responsible for processing sensory information that consists of sensory receptors, neural pathways, and parts of the brain involved in sensory perception. Commonly recognized sensory systems are those for vision, hearing, somatic sensation (touch), taste and olfaction (smell).
Identifier: DOID:0050155
Synonyms: sensation disorder; Sensation Disorders; Sensory Disorder; Sensory Disorders; sensory system diseases; special senses disorder
Parent terms: is a disease; is a nervous system disease; is a Neurologic Manifestations
Child terms with annotated genes: autoimmune disease of eyes, ear, nose and throat (3); sensory system cancer (7); auditory system disease (123); skin disease (356); mouth disease (97); eye disease (361); Vision Disorders (22); Hearing Disorders (101); Otorhinolaryngologic Diseases (166); Somatosensory Disorders (7)
